GOMF_CGMP_BINDING
Mus musculus, MSigDB 2026.2.Mm, GO molecular function

cGMP binding

Exact source: GO:0030553

Members (12):
Pde6g, Prkg1, Cnga2, Cnga1, Pde5a, Cngb3, Pde6h, Cnga4, Cngb1, Cnga3, Gm45837, Pde11a
